Organism: Candida dubliniensis CD36
Source: Gene Ontology annotations
Aspect: molecular function
Evidence codes: IEA electronic annotation

Genes annotated directly (1):
- PIF1: enables, IEA

GO term: 5'-3' DNA helicase activity
Unwinding a DNA helix in the 5' to 3' direction, driven by ATP hydrolysis.
Identifier: GO:0043139
Synonyms: 5' to 3' DNA helicase activity; ATP-dependent 5' to 3' DNA helicase activity; ATP-dependent 5'-3' DNA helicase activity
Parent terms: is a DNA helicase activity
